# CA9

Organism: Homo sapiens
Source: Harmonizome dataset NURSA Protein-Protein Interactions
Set type: interacting protein
Association: protein-protein associations by co-occurrence of proteins in complexes recovered using IP-MS
Measurement: protein complex by immuno-precipitation followed by mass spectrometry

carbonic anhydrase IX. Carbonic anhydrases (CAs) are a large family of zinc metalloenzymes that catalyze the reversible hydration of carbon dioxide. They participate in a variety of biological processes, including respiration, calcification, acid-base balance, bone resorption, and the formation of aqueous humor, cerebrospinal fluid, saliva, and gastric acid. They show extensive diversity in tissue distribution and in their subcellular localization. CA IX is a transmembrane protein and is one of only two tumor-associated carbonic anhydrase isoenzymes known. It is expressed in all clear-cell renal cell carcinoma, but is not detected in normal kidney or most other normal tissues. It may be involved in cell proliferation and transformation. This gene was mapped to 17q21.2 by fluorescence in situ hybridization, however, radiation hybrid mapping localized it to 9p13-p12. [provided by RefSeq, Jun 2014] (NCBI Entrez Gene Database, 768)

Genes (11):
- TUBB2B (tubulin beta 2B class IIb)
- STK17A (serine/threonine kinase 17a)
- ACTB (actin beta)
- RLF (RLF zinc finger)
- GOLGB1 (golgin B1)
- DDHD2 (DDHD domain containing 2)
- CIZ1 (CDKN1A interacting zinc finger protein 1)
- RRP12 (ribosomal RNA processing 12 homolog)
- BYSL (bystin like)
- DOCK5 (dedicator of cytokinesis 5)
- ADAMTS10 (ADAM metallopeptidase with thrombospondin type 1 motif 10)

Link: http://www.ncbi.nlm.nih.gov/gene/768
